# AEBP1 (AE binding protein 1)

Organism: Homo sapiens
Source: ChEA3 tissue library, upper GI
Content: genes co-expressed with the factor in samples of this tissue

Co-expressed genes (300):
GPX3 TNS1 PGM5 CALD1 AOX1 TLN1 TACC1 C3 LAMB2 TIMP3 FKBP5 KANK2 SORBS1 C7 ITPR1 FLNC PDK4 ANTXR2 TAGLN SYNPO2 PALLD CNN1 SOD3 GSN TPM2
PODN MYH11 SVIL SCARA5 PPP1R12B PTGIS PRUNE2 HSPG2 ADH1B SLC1A7 NIBAN1 PRELP CACNA1H RHOB SMTN LRP1 TNXB SPARCL1 LPP AOC3 IRAG1 PCDHGA12 PKD1 ITGA5 MSRB3
LTBP1 LAMA2 ITGA7 RP11-958N24.1 TMEM252 ANXA6 ADAM33 A2M JPH2 RP11-47G11.2 PDZRN3 ADCY5 MAMDC2 FHL1 CBX7 DCHS1 CSRP1 PLIN4 SFRP5 FBLN2 ZHX3 ITGA1 KLF9 ZBTB16 KCNMA1
MAOA TMTC1 ADAMTS1 RP11-1212A22.1 ARHGEF17 VWF PCDHGA4 HLF COL4A6 CCDC69 TMEM47 CYBRD1 JCAD INMT MAN1A1 PARVA NKD1 DAAM2 PTGS1 MFGE8 OR13E1P HIPK3 ATP5PBP5 DOCK11 MYLK
COL12A1 CHRDL1 MEDAG GALNT15 MYOC ZNF106 PBXIP1 CTB-133G6.1 PTPRS TNS2 SYNE1 RP11-114M1.3 AQP1 CILP IGSF9B TGFBR2 GABRA5 SH3D19 SYDE2 FBXO32 NRP2 ZBTB47 ABCA1 RASL12 ARHGAP10
LONRF1 AC013264.1 CH507-236L23.2 CH507-338C24.2 RP11-346E8.1 PNPLA6 MEIS3P2 CLIC4 WWTR1 RP11-536P16.5 TNRC18P1 NPR1 AHNAK TXNIP CITED2 RP11-478C6.1 PER1 RP11-41L14.1 HCRTR1 AC013461.1 CASQ2 EHBP1L1 GAS6 FNBP1 DMD
IL6ST HTR2B ADARB1 HRCT1 NXPH3 UBE2CP3 GFPT2 ATP10A ITPKB TSC22D3 CST9 ASB2 FYCO1 C1R RNF133 CPXM2 C4A RP13-36G14.3 COL6A1 IFITM5 COL6A2 AMOTL1 FLNA NRROS KLHL38
RP11-730A19.9 FAM90A20 SHISAL1 FGL2 SPEG HMCN1 PDLIM3 MED13L ARRDC4 RP11-514P8.6 CDCP2 ERCC6L2 PIK3R1 ADAMTS15 ABCA8 PPP1R12C NID1 CRIM1 MCAM GLUL EGLN3P1 C1S MBNL1 MESTP1 ACTA2
GTF2A1L C21orf140 NANOGP4 ATP2B4 LAMA4 PDE5A MRGPRD ALDH1B1 EPHA7 SAMD4A MEF2D RP11-541E12.1 RP11-731D1.3 GBP2 MTND4P14 AL049829.1 ACACB UBR4 ANKS1A S1PR3 RP11-287D1.3 RP11-351O1.4 CADPS2 CASP12 STAB1
RBPMS PRICKLE2 PLA1A DMPK MYZAP CRISPLD2 AC006116.27 AC096921.2 SVEP1 SMYD1 RP4-620E11.4 RP13-128O4.3 AKT3 SETBP1 CSF1 RP11-1236K1.8 DES APOD FCGR2C RASD2 F8 TAS2R5 TPM1 KNOP1P2 INPP5A
MARF1 ZNF33BP1 ABCC1 MYOCD GPNMB HSPB7 SACS CTSG RNF138P1 HSPB8 CACNA1C AXIN2 GAB1 STON1 MAOB SELENOM GEM AC003080.4 RP11-216L13.16 NEXN NR1H2 FP325331.1 DDR2 ASH1L NTN1
RNF148 TPM3P1 SNRPGP4 SLMAP MACF1 MICAL2 CCDC50 NT5DC3 GS1-259H13.7 IL17REL FER1L4 KIAA0513 PRDX3P4 UAP1L1 RP11-400G3.5 PDE3A IL1R1 RP11-475E11.2 HMGB1P14 CAVIN1 TAS2R15P PDGFRB SELP SAMHD1 AQP7P1
